Organism: Rattus norvegicus
Source: Alliance of Genome Resources disease annotations
Evidence codes: IEA electronic annotation

Associated genes (5):
- Ctcf (CCCTC-binding factor): marker via orthology, IEA based on CTCF (Hsa)
- Tes (testin LIM domain protein): implicated via orthology, IEA based on TES (Hsa)
- Tesl (testis derived transcript-like): implicated via orthology, IEA based on TES (Hsa)
- Tesl1 (testin LIM domain protein like 1): implicated via orthology, IEA based on TES (Hsa)
- Tesl2 (testin LIM domain protein like 2): implicated via orthology, IEA based on TES (Hsa)

Disease: childhood acute lymphocytic leukemia
An acute lymphocytic leukemia occurring during childhood.
Identifier: DOID:0080144
Synonyms: childhood acute lymphoblastic leukemia; childhood ALL
Parent terms: is a childhood leukemia; is a acute lymphoblastic leukemia
